Gene set: positive regulation of insulin secretion
Species: Homo sapiens
Database: Harmonizome dataset GO Biological Process Annotations 2015
Description: Any process that activates or increases the frequency, rate or extent of the regulated release of insulin. (Gene Ontology, GO_0032024)
Link: http://amigo.geneontology.org/amigo/term/GO:0032024
Set type: biological process

Genes (53):
AACS ARRB1 BAD BLK C1QTNF12 C2CD2L CAPN10 CD38 CLTRN CRH DOC2B GCG GCK GHRL GIP GIPR GJA1 GLUD1 GLUL GPER1 GPLD1 GPR68 HIF1A IRS2 ISL1
JAK2 MCU MYRIP NKX6-1 NLGN2 NR0B2 OGA OXCT1 PCK2 PDX1 PFKFB2 PFKM PHPT1 PLA2G6 PPARD PPP3CB PRKCE PSMD9 RBP4 SERP1 SLC30A8 SOX4 SRI STX4 TARDBP
TCF7L2 TRH UCN3
